Organism: Homo sapiens
Source: ChEA3 tissue library, cervix
Content: genes co-expressed with the factor in samples of this tissue

Co-expressed genes (300):
RUBCNL, SELL, MNDA, CTC-539A10.7, SRGN, LYVE1, CSF3R, CXCR1, GCA, NAMPTP1, EVI2B, CXCR2, HMGB1P3, TMEM71, CCN6, OSM, TXK, PRR29, CPPED1, VSNL1, TMEM169, AGBL4, RP11-331G2.6, RPL3P8, RP11-440K22.1,
RP11-313E4.1, CMTM2, TEKT2, VNN2, RGS2, DHRS9, S100Z, HSCB, LST1, DEFA3, CLEC7A, RPS18P13, ARG1, EAF2, NPL, FPR2, RP11-365F18.3, DDX10P1, MINAR2, TSPAN32, MEFV, NAMPT, QPCT, DNAH3, SERPINB10,
AOC4P, BIN2, KRT8P25, RP11-208P4.1, FPR1, DNAAF11, ZNF157, LARP1BP2, GRK7, PRR27, RESF1, CDH15, GMFG, AC096775.2, PTPRC, IFNGR1, RP4-576H24.2, RP11-496H15.2, THAP5P1, FAM197Y7, RP4-765C7.2, ACSL1, RNF13, TPM3P4, RP11-209M4.1,
FRMD1, RBMY2FP, C5orf58, PDLIM1P4, RNASET2, SDR16C6P, PLAUR, CLEC2B, CCDC28A, CLEC4A, SAT1, EPHB1, RPL6P2, PSMD10P2, CYTH4, ACTG1P17, CD53, C1orf141, PROK2, LURAP1, CARD16, AC005300.5, LILRB2, IPO7P1, RP11-925D8.3,
MMP12, PIK3AP1, FBXO6, CYTIP, H3-3B, CASP1, PPBP, GPR18, BATF, FCAR, CCR3, EVI2A, CASS4, ANKRD62, TREM1, FCGR3B, MXD1, CCNH, AC092569.2, RP11-231P20.2, CMC1, ADGRE3, AL592183.1, PECAM1, G0S2,
SDCBP, COQ7, SIRPD, ELMOD1, CTB-167G5.6, FCRL4, GPR82, CYCSP40, RAX2, PHACTR1, PLEK, TP53AIP1, KATNBL1, BNIP3P37, NR1I3, FMO9P, CSF2RB, ALOX5AP, MANSC1, TRAT1, CD48, LITAF, P2RX1, CLVS1, CEP19,
TTLL2, PDCL3, PRAM1, RPL23AP75, CREB5, TNFSF8, C3AR1, IRAG2, LYPD5, RP1-181J22.1, LRRC37A9P, AMZ2P1, BCL2L15, EXOC6, WBP4, INTS6P1, KLRB1, UBE2B, GNG10, TMEM176A, CH17-60O17.11, IGHVII-44-2D, NOP10, PPP1R17, NRBF2,
CTD-2062A1.2, RPL21P4, CTC-338M12.13, SLC22A11, HSD17B11, OSBPL6, LYZ, NMI, APOBEC3A, FDXACB1, SIRPB1, NFKBID, DNAI7, VWC2, CNGA1, GPR65, MRPL33, GIMAP7, RP11-193E15.4, TXLNGY, DYNLT1, FAM193A, SERPINA1, R3HDM2P2, ST8SIA4,
PID1, SNAP23, POU5F1, CFP, CKLF, GK, ZNF626, RENBP, P2RY13, CYRIA, RP11-445P17.5, ARSK, RP11-83A24.1, SH2D1A, CD69, BCL2A1, GPR132, TATDN3, HMGN1P10, VNN3P, TMEM35B, ARHGDIB, SAMSN1, COXFA4L3, DYDC2,
CLECL1, AC105342.1, TRIM73, RP13-313G19.2, RP11-323C15.1, ZNF733P, RPL34P3, ELOCP22, NANOGP7, S100A12, LRRC37A11P, LILRA3, GCSHP4, TTC39DP, USP12PX, FTH1P10, BEND7P1, RP11-420K14.2, ATP5MC1P3, NDUFB4P3, SLA, SFT2D1, STMP1, LRRC34, CYP4F8,
NANOGP8, TPMT, RP11-157D18.2, RPS6P21, RP11-419L20.2, AIM2, NCF2, RP11-489M13.1, YWHAQP7, RP11-32P22.1, ARHGAP9, AC005189.6, SIGLEC12, JAML, TMSB4XP2, TRMT112P3, CD46P1, LILRA5, CTSS, RPS3AP26, FYB1, LRRC18, TDO2, EIF3LP1, ZNF962P,
RPL23AP19, MTND5P32, MMP25, TPM3P8, THEMIS2, KCNA1, MAP3K7CL, MAEA, ITGAX, RP11-203F10.6, ITK, KARS1P3, TCERG1L, MDH1B, AL049794.1, OR52K3P, AC007906.1, FOLR3, RCBTB2, AQP9, ASAH1, UBE2W, ST20, HNRNPA3P2, FGL2

Transcription factor: LYL1 (LYL1 basic helix-loop-helix family member)
